Relations of Homo sapiens SNRPF in curated interaction databases, through Pathway Commons

SNRPF interacts with AAR2 (BioGRID) [PMID 33961781, 35271311]; ABCE1 (BioGRID) [PMID 25659154]; ACIN1 (BioGRID) [PMID 35271311]; AKAP7 (IntAct/BioGRID) [PMID 28514442, 33961781, 35271311]; ALYREF (BioGRID) [PMID 35271311]; AQR (IntAct/BioGRID) [PMID 28502770, 28514442, 33961781, 35271311]; ARHGAP19 (BioGRID) [PMID 32203420]; ARHGAP31 (BioGRID) [PMID 32203420]; ARHGAP9 (IntAct/BioGRID) [PMID 32203420]; ARHGEF39 (IntAct/BioGRID) [PMID 32203420]; ARHGEF4 (BioGRID) [PMID 32203420]; ARHGEF7 (IntAct/BioGRID) [PMID 32203420]; ARMC7 (IntAct) [PMID 33509932]; ATF1 (BioGRID) [PMID 35271311]; ATF2 (BIND) [PMID 15546613]; ATG16L1 (BioGRID) [PMID 30196744]; BAP1 (BioGRID) [PMID 35446349]; BCAS2 (IntAct/BioGRID) [PMID 28502770, 35271311]; BCL6 (BIND) [PMID 15531890]; BCLAF1 (BioGRID) [PMID 35271311]; BPIFA2 (IntAct/BioGRID) [PMID 28514442, 33961781]; BUD13 (IntAct) [PMID 33509932]; BUD31 (IntAct) [PMID 28502770]; CAND1 (IntAct/BioGRID) [PMID 21145461]; CAPZB (BioGRID) [PMID 35271311].
SNRPF interacts with CASC3 (IntAct) [PMID 28502770]; CCDC12 (BioGRID) [PMID 35271311]; CD2BP2 (IntAct/BioGRID) [PMID 17353931, 22939629, 28514442, 33961781, 35271311]; CDC40 (IntAct/BioGRID) [PMID 28502770, 28514442, 33961781, 35271311]; CDC42 (BioGRID) [PMID 31871319]; CDC5L (IntAct/BioGRID) [PMID 28502770, 33509932, 35271311]; CDK2 (BioGRID) [PMID 21319273]; CFTR (IntAct) [PMID 36012204]; CHD4 (BioGRID) [PMID 28977666]; CHERP (BioGRID) [PMID 33961781]; CHMP4C (BioGRID) [PMID 31586073]; CHTOP (BioGRID) [PMID 35271311]; CLNS1A (IntAct/BioGRID) [PMID 18984161, 22365833, 28514442, 33961781, 35271311]; CMTR2 (IntAct/BioGRID) [PMID 28514442, 33961781, 35271311]; COIL (IntAct/BioGRID) [PMID 25416956, 32296183, 33961781]; COL12A1 (BioGRID) [PMID 35831314]; COPS5 (IntAct/BioGRID) [PMID 21145461]; CPSF6 (BioGRID) [PMID 35271311]; CPSF7 (BioGRID) [PMID 34133714]; CRBN (BioGRID) [PMID 26990986]; CREBBP (BIND) [PMID 15616580]; CRIPT (IntAct) [PMID 33509932]; CRNKL1 (IntAct/BioGRID) [PMID 28502770, 28514442, 33509932, 33961781, 35271311]; CRTAP (BioGRID) [PMID 35271311]; CST1 (IntAct/BioGRID) [PMID 28514442, 33961781].
SNRPF interacts with CST4 (IntAct/BioGRID) [PMID 28514442, 33961781]; CST5 (IntAct/BioGRID) [PMID 28514442]; CTNNBL1 (BioGRID) [PMID 35271311]; CTR9 (BioGRID) [PMID 35271311]; CUL2 (IntAct/BioGRID) [PMID 21145461]; CUL3 (IntAct/BioGRID) [PMID 21145461, 35563538]; CWC15 (IntAct) [PMID 28502770, 33509932]; CWC22 (IntAct) [PMID 28502770, 33509932]; CWC27 (IntAct) [PMID 33509932]; CWF19L2 (IntAct/BioGRID) [PMID 28514442, 33961781]; CYLD (BioGRID) [PMID 27591049]; DCPS (BioGRID) [PMID 29478914]; DDRGK1 (BioGRID) [PMID 32807901]; DDX20 (IntAct/BioGRID/HPRD) [PMID 10601333, 24981860, 28514442, 33961781, 35271311]; DDX21 (BioGRID) [PMID 35271311]; DDX23 (IntAct/BioGRID) [PMID 28514442, 33961781, 35271311]; DDX39B (BioGRID) [PMID 35271311]; DDX3X (BioGRID) [PMID 35271311]; DDX42 (BioGRID) [PMID 35271311]; DDX5 (BioGRID) [PMID 35271311]; DHX15 (BioGRID/HPRD) [PMID 15146077, 35271311]; DHX16 (IntAct) [PMID 33509932]; DHX35 (IntAct/BioGRID) [PMID 28514442, 33961781]; DHX8 (IntAct) [PMID 28502770]; DHX9 (BioGRID) [PMID 35271311].
SNRPF interacts with DIDO1 (BioGRID) [PMID 35271311]; DNAJC8 (BioGRID) [PMID 35271311]; DOCK8 (BioGRID) [PMID 32203420]; DOK2 (IntAct/BioGRID) [PMID 31980649]; E2F1 (BIND) [PMID 11799066, 11799067]; E2F4 (BIND) [PMID 11799066, 11799067, 15525513, 15782160]; EAPP (BioGRID) [PMID 35271311]; ECD (BioGRID) [PMID 35271311]; EED (BioGRID) [PMID 24457600]; EFTUD2 (IntAct/BioGRID) [PMID 28502770, 28514442, 28515276, 33509932, 33961781, 35271311]; EGFR (BioGRID) [PMID 24797263]; EIF4A3 (IntAct/BioGRID) [PMID 28502770, 35271311]; ELAVL1 (BioGRID) [PMID 19322201, 35271311]; ELP3 (BIND) [PMID 15616580]; ERH (BioGRID) [PMID 35271311]; ERICH1 (BioGRID) [PMID 35271311]; ESR2 (BioGRID) [PMID 29509190]; EWSR1 (BioGRID) [PMID 29884807]; EZH2 (BioGRID) [PMID 24457600, 36517590]; FERMT2 (BioGRID) [PMID 22863883]; FKBP10 (BioGRID) [PMID 35271311]; FN1 (BioGRID) [PMID 19738201]; FOXO3 (BIND) [PMID 15084260]; FUS (IntAct/BioGRID) [PMID 23681068, 35271311]; G3BP1 (BioGRID) [PMID 26777405].
SNRPF interacts with GABARAPL2 (IntAct) [PMID 20562859]; GATA4 (BioGRID) [PMID 35182466]; GEMIN2 (IntAct/DIP/BioGRID) [PMID 18984161, 21816274, 24981860, 26828962, 28514442, 32296183 and 2 more]; GEMIN4 (IntAct/BioGRID) [PMID 24981860, 28514442, 33961781, 35271311]; GEMIN5 (IntAct/BioGRID) [PMID 11714716, 28514442, 33961781, 35271311]; GEMIN6 (BIND/IntAct/DIP/BioGRID) [PMID 15939020, 24981860, 28514442, 33961781, 35271311]; GEMIN7 (BioGRID) [PMID 24981860]; GEMIN8 (IntAct/BioGRID) [PMID 24981860, 28514442, 33961781, 35271311]; GID8 (BioGRID) [PMID 35271311]; GPATCH1 (IntAct/BioGRID) [PMID 28514442, 33961781]; GPATCH11 (IntAct/BioGRID) [PMID 28514442, 33961781, 35271311]; GPBP1L1 (IntAct/BioGRID) [PMID 28514442, 33961781]; GPKOW (IntAct) [PMID 33509932]; H3-3A (BIND) [PMID 15616580]; H3-3B (BIND) [PMID 15616580]; H3-4 (BIND) [PMID 16025112]; H4C1 (BIND/BioGRID) [PMID 15616580, 30804502]; H4C11 (BIND/BioGRID) [PMID 15616580, 30804502]; H4C12 (BIND/BioGRID) [PMID 15616580, 30804502]; H4C13 (BIND/BioGRID) [PMID 15616580, 30804502]; H4C14 (BIND/BioGRID) [PMID 15616580, 30804502]; H4C15 (BIND/BioGRID) [PMID 15616580, 30804502]; H4C16 (BIND/BioGRID) [PMID 15616580, 30804502]; H4C2 (BIND/BioGRID) [PMID 15616580, 30804502]; H4C3 (BIND/BioGRID) [PMID 15616580, 30804502].
SNRPF interacts with H4C4 (BIND/BioGRID) [PMID 15616580, 30804502]; H4C5 (BIND/BioGRID) [PMID 15616580, 30804502]; H4C6 (BIND/BioGRID) [PMID 15616580, 30804502]; H4C8 (BIND/BioGRID) [PMID 15616580, 30804502]; H4C9 (BIND/BioGRID) [PMID 15616580, 30804502]; HDGF (BioGRID) [PMID 22863883]; HDLBP (BioGRID) [PMID 36244648]; HNF4A (BIND) [PMID 14988562]; HNRNPA0 (BioGRID) [PMID 35271311]; HNRNPA1 (BioGRID) [PMID 35271311]; HNRNPA3 (BioGRID) [PMID 35271311]; HNRNPC (BioGRID) [PMID 35271311]; HNRNPDL (BioGRID) [PMID 35271311]; HNRNPR (BioGRID) [PMID 35271311]; HNRNPU (BioGRID) [PMID 35271311]; HNRNPUL1 (BioGRID) [PMID 35271311]; HOMER3 (IntAct/BioGRID) [PMID 25416956, 32296183]; HSPB1 (IntAct/BioGRID) [PMID 25277244]; HTATSF1 (IntAct/BioGRID) [PMID 28514442, 33961781, 35271311]; HTT (IntAct) [PMID 32814053]; IFIT1 (IntAct/BioGRID) [PMID 21642987]; IFIT2 (IntAct/BioGRID) [PMID 21642987]; IFIT3 (IntAct/BioGRID) [PMID 21642987]; IGBP1 (BioGRID) [PMID 22939629]; IGHA1 (IntAct) [PMID 28514442].
SNRPF interacts with IK (BioGRID) [PMID 35271311]; IKZF1 (IntAct/BioGRID) [PMID 25416956, 32296183]; IL7R (BioGRID) [PMID 23151878]; ILF2 (BioGRID) [PMID 35271311]; ISY1 (IntAct/BioGRID) [PMID 28514442, 33961781]; ITFG1 (BioGRID) [PMID 25437307]; ITGA4 (BioGRID) [PMID 22623428]; IWS1 (BioGRID) [PMID 35271311]; JUN (BIND) [PMID 15546613]; KIF14 (BioGRID) [PMID 31586073]; KLHL8 (IntAct/BioGRID) [PMID 28514442, 33961781, 35271311]; KMT2A (BIND) [PMID 15960974]; KRAS (BioGRID) [PMID 27684187]; LAGE3 (BioGRID) [PMID 22939629]; LARP7 (BioGRID) [PMID 29845934, 35271311]; LEO1 (BioGRID) [PMID 35271311]; LIN28A (BioGRID) [PMID 24778252]; LIN28B (BioGRID) [PMID 24778252]; LNX1 (IntAct/BioGRID) [PMID 25416956]; LSM1 (IntAct/BioGRID) [PMID 28514442, 29395067, 33961781, 35271311]; LSM10 (IntAct/BioGRID) [PMID 28514442, 33961781]; LSM11 (IntAct/BioGRID) [PMID 28514442, 33961781, 35271311]; LSM2 (IntAct/BioGRID) [PMID 28514442, 29395067, 33961781, 35271311]; LSM3 (IntAct/BioGRID) [PMID 32296183, 34133714, 35271311]; LSM4 (BioGRID) [PMID 29395067, 35271311].
SNRPF interacts with LSM5 (BIND/IntAct/BioGRID/HPRD) [PMID 15231747, 22365833, 25416956, 28514442, 32296183, 33961781 and 1 more]; LSM6 (IntAct/BioGRID) [PMID 22365833, 33961781, 35271311]; LSM7 (IntAct/BioGRID) [PMID 22365833, 32296183, 34133714, 35271311]; LSM8 (IntAct/BioGRID) [PMID 28514442, 33961781, 35271311]; LUC7L (BioGRID) [PMID 35271311]; LUC7L3 (BioGRID) [PMID 35271311]; MAFB (BioGRID) [PMID 31822558]; MAGOHB (IntAct) [PMID 28502770]; MAP3K1 (IntAct) [PMID 14743216]; MAP4K3 (BioGRID) [PMID 32640226]; MAPRE1 (BioGRID) [PMID 22863883]; MAPT (IntAct) [PMID 35063084]; MEOX2 (BioGRID) [PMID 32296183]; MEPCE (IntAct/BioGRID) [PMID 17643375, 24778252, 28514442, 29845934, 33961781]; METTL18 (BioGRID) [PMID 23349634]; MFAP1 (BioGRID) [PMID 35271311]; MND1 (BioGRID) [PMID 35831314]; MYC (BIND/IntAct/BioGRID) [PMID 12857727, 21150319, 35013218, 36424410]; MYCN (BioGRID) [PMID 35013218]; MYO1E (BioGRID) [PMID 22863883]; MYO6 (BioGRID) [PMID 24981860]; NCBP1 (BioGRID) [PMID 35271311]; NCBP2 (BioGRID) [PMID 35271311]; NCDN (BioGRID) [PMID 35271311]; NCOR1 (BIND) [PMID 15531890].
SNRPF interacts with NCOR2 (BIND) [PMID 15531890]; NFX1 (BioGRID) [PMID 31059266]; NGB (BioGRID) [PMID 31405213]; NKTR (BioGRID) [PMID 35271311]; NPM1 (BioGRID) [PMID 23402259]; NR2C2 (BioGRID) [PMID 30463901]; NUP42 (BioGRID) [PMID 35271311]; NUPR1 (BioGRID) [PMID 32780723]; OASL (IntAct/BioGRID) [PMID 30833792]; OCRL (BioGRID) [PMID 32203420]; ODF2 (IntAct) [PMID 35709258]; OGG1 (IntAct/BioGRID) [PMID 17353931]; OLA1 (BioGRID) [PMID 22863883]; OSBPL2 (IntAct/BioGRID) [PMID 32296183]; P2RY6 (IntAct/BioGRID) [PMID 30833792]; P3H1 (BioGRID) [PMID 35271311]; P4HA1 (BioGRID) [PMID 35271311]; P4HB (BioGRID) [PMID 35271311]; PAF1 (BioGRID) [PMID 35271311]; PAFAH1B1 (BioGRID) [PMID 22863883]; PARD3B (BioGRID) [PMID 35271311]; PARP1 (BioGRID) [PMID 35013556]; PAXBP1 (IntAct/BioGRID) [PMID 28514442, 33961781, 35271311]; PCNP (BioGRID) [PMID 35271311]; PDCD7 (IntAct/BioGRID/HPRD) [PMID 15146077, 28514442, 33961781].
SNRPF interacts with PFN2 (BioGRID) [PMID 24981860]; PHB1 (BioGRID) [PMID 27025967]; PHF3 (BioGRID) [PMID 35271311]; PHF5A (IntAct) [PMID 33509932]; PHLDA3 (IntAct) [PMID 17353931]; PIGR (IntAct/BioGRID) [PMID 28514442]; PITX1 (BIND) [PMID 15960973]; PLEKHA4 (BioGRID) [PMID 31091453]; PLEKHG4 (IntAct/BioGRID) [PMID 32203420]; PLRG1 (IntAct/BioGRID) [PMID 28502770, 33509932, 35271311]; PNN (BioGRID) [PMID 35271311]; POLDIP3 (BioGRID) [PMID 34133714]; POLR2A (BioGRID) [PMID 35271311]; POLR2B (BioGRID) [PMID 35271311]; POLR2C (BioGRID) [PMID 35271311]; POLR2E (BioGRID) [PMID 35271311]; POLR2G (BioGRID) [PMID 35271311]; POLR2I (BioGRID) [PMID 35271311]; POLR2J (BioGRID) [PMID 35271311]; POLR2K (BioGRID) [PMID 35271311]; POLR2L (BioGRID) [PMID 35271311]; PPIA (BioGRID) [PMID 28514442]; PPIE (IntAct/BioGRID) [PMID 27684187, 28514442, 33961781]; PPIG (BioGRID) [PMID 35271311]; PPIH (BioGRID) [PMID 35271311].
SNRPF interacts with PPIL1 (IntAct/BioGRID) [PMID 28502770, 35271311]; PPIL2 (IntAct) [PMID 33509932]; PPP1R10 (BioGRID) [PMID 35271311]; PPP1R8 (BioGRID) [PMID 35271311]; PPP4R3A (BioGRID) [PMID 35271311]; PPWD1 (BioGRID) [PMID 35271311]; PRKRIP1 (IntAct) [PMID 28502770]; PRMT5 (BioGRID) [PMID 35271311]; PRP4K (IntAct/BioGRID) [PMID 23602568, 35271311]; PRPF19 (IntAct/BioGRID) [PMID 28502770, 35271311]; PRPF3 (IntAct/BioGRID) [PMID 28514442, 33961781, 35271311]; PRPF31 (IntAct/BioGRID) [PMID 28514442, 33961781, 35271311]; PRPF4 (IntAct/BioGRID) [PMID 28514442, 33961781, 35271311]; PRPF6 (IntAct/BioGRID) [PMID 28514442, 33961781, 34133714, 35271311]; PRPF8 (IntAct/BioGRID) [PMID 28502770, 28514442, 28515276, 33509932, 33961781, 35271311]; PSMA3 (IntAct/BioGRID/HPRD) [PMID 16169070]; PUF60 (IntAct/BioGRID) [PMID 22365833]; RAC1 (BioGRID) [PMID 31871319]; RAD23B (BioGRID) [PMID 22939629]; RAF1 (BioGRID) [PMID 36244648]; RANBP9 (BioGRID) [PMID 34383978, 35271311]; RARA (BioGRID) [PMID 23402259]; RASA1 (IntAct/BioGRID) [PMID 31980649]; RBL2 (BIND) [PMID 15525513]; RBM17 (BioGRID) [PMID 33961781, 35271311].
SNRPF interacts with RBM22 (IntAct/BioGRID) [PMID 28502770, 28514442, 33961781, 35271311]; RBM39 (BioGRID) [PMID 28302793, 35271311]; RBM42 (BioGRID) [PMID 35271311]; RBM48 (IntAct) [PMID 33509932]; RBM8A (IntAct/BioGRID) [PMID 22939629, 28502770, 35271311]; RBMX2 (IntAct) [PMID 33509932]; RECQL4 (BioGRID) [PMID 29229926]; RHOC (BioGRID) [PMID 31871319]; RHOH (BioGRID) [PMID 31871319]; RND3 (BioGRID) [PMID 31871319]; RNF113A (IntAct) [PMID 33509932]; RNF31 (BioGRID) [PMID 27545878]; RNPC3 (IntAct/BioGRID) [PMID 28514442, 33961781, 35271311]; RNU4ATAC (BioGRID) [PMID 11971955]; RNU6ATAC (BioGRID) [PMID 11971955]; RO60 (BioGRID) [PMID 35271311]; RPL5 (BioGRID) [PMID 35271311]; RPL9 (IntAct/BioGRID) [PMID 32296183]; RPL9P7 (IntAct/BioGRID) [PMID 32296183]; RPL9P8 (IntAct/BioGRID) [PMID 32296183]; RPRD1B (BioGRID) [PMID 35271311]; RPRD2 (BioGRID) [PMID 35271311]; RSRC1 (IntAct/BioGRID) [PMID 28514442]; S100A4 (BioGRID) [PMID 22939629]; S100P (BioGRID) [PMID 22939629].
SNRPF interacts with SAP18 (BioGRID) [PMID 35271311]; SART1 (BioGRID) [PMID 33961781, 35271311]; SART3 (IntAct/BioGRID) [PMID 28514442, 33961781, 35271311]; SCAF11 (BioGRID) [PMID 35271311]; SCAF4 (BioGRID) [PMID 35271311]; SCNM1 (IntAct) [PMID 33509932]; SEC24C (BioGRID) [PMID 22939629]; SF3A1 (IntAct/BioGRID) [PMID 28514442, 33961781, 35271311]; SF3A2 (IntAct/BioGRID) [PMID 12234937, 17332742, 28514442, 33961781, 35271311]; SF3A3 (IntAct/BioGRID) [PMID 28514442, 33961781, 35271311]; SF3B1 (IntAct/BioGRID/HPRD) [PMID 15146077, 28514442, 33509932, 33961781, 35271311]; SF3B2 (IntAct/BioGRID) [PMID 33509932, 33961781, 35271311]; SF3B3 (IntAct/BioGRID) [PMID 33509932, 35271311]; SF3B4 (IntAct/BioGRID) [PMID 28514442, 33509932, 33961781, 35271311]; SF3B5 (IntAct/BioGRID) [PMID 33509932, 33961781, 35271311]; SF3B6 (IntAct/BioGRID/HPRD) [PMID 15146077, 33509932, 35271311]; SFN (BioGRID) [PMID 22863883]; SH3BGRL (BioGRID) [PMID 22939629]; SHLD3 (IntAct) [PMID 29656893]; SKIC8 (BioGRID) [PMID 35271311]; SLC15A3 (IntAct/BioGRID) [PMID 30833792]; SLC4A1AP (IntAct/BioGRID) [PMID 28514442, 33961781, 35271311]; SLFN11 (BioGRID) [PMID 33536335]; SLU7 (IntAct) [PMID 28502770]; SMARCA4 (BIND) [PMID 15616580].
SNRPF interacts with SMARCA5 (BIND) [PMID 15616580]; SMN1 (IntAct/BioGRID/HPRD) [PMID 9323129, 10556282, 18984161, 19928837, 21816274, 24981860 and 3 more]; SMN2 (IntAct/BioGRID/HPRD) [PMID 9323129, 10556282, 18984161, 19928837, 21816274, 24981860 and 3 more]; SMNDC1 (BioGRID) [PMID 35271311]; SMR3B (IntAct/BioGRID) [PMID 28514442, 33961781]; SMU1 (BioGRID) [PMID 35271311]; SNIP1 (IntAct/BioGRID) [PMID 30404004, 33509932]; SNRNP200 (IntAct/BioGRID) [PMID 28502770, 28514442, 33509932, 33961781, 35271311]; SNRNP25 (BioGRID/HPRD) [PMID 15146077, 35271311]; SNRNP35 (IntAct/BioGRID/HPRD) [PMID 15146077, 28514442, 33961781, 35271311]; SNRNP40 (IntAct/BioGRID) [PMID 28502770, 28514442, 33509932, 33961781, 35271311, 37689310]; SNRNP48 (IntAct/BioGRID) [PMID 28514442, 33961781, 35271311]; SNRNP70 (IntAct/DIP/BioGRID) [PMID 19325628, 24981860, 26828962, 28514442, 29802200, 33961781 and 1 more]; SNRPA (IntAct/BioGRID) [PMID 28514442, 33961781, 35271311]; SNRPA1 (IntAct/BioGRID) [PMID 22365833, 26344197, 28502770, 28514442, 33961781, 35271311]; SNRPB (IntAct/DIP/BioGRID) [PMID 18984161, 19325628, 21516107, 26828962, 28502770, 28514442 and 3 more]; SNRPB2 (IntAct/BioGRID) [PMID 28502770, 28514442, 33961781, 35271311]; SNRPC (IntAct/DIP/BioGRID) [PMID 19325628, 28514442, 33961781, 35271311]; SNRPD1 (IntAct/DIP/BioGRID/HPRD) [PMID 15146077, 18984161, 19325628, 21516107, 21816274, 26344197 and 7 more]; SNRPD2 (BIND/IntAct/DIP/BioGRID/HPRD) [PMID 9417867, 15146077, 18984161, 19325628, 21516107, 21816274 and 11 more]; SNRPD3 (IntAct/DIP/BioGRID/HPRD) [PMID 15146077, 18984161, 19325628, 21516107, 26344197, 26828962 and 5 more]; SNRPE (BIND/IntAct/DIP/BioGRID/HPRD) [PMID 9417867, 15146077, 18984161, 19325628, 21516107, 21816274 and 11 more]; SNRPG (BIND/IntAct/DIP/BioGRID/HPRD) [PMID 9417867, 15146077, 18984161, 19325628, 21516107, 21816274 and 6 more]; SNRPGP15 (IntAct/BioGRID) [PMID 28514442, 33961781]; SNRPN (IntAct/BioGRID) [PMID 28514442, 33961781].
SNRPF interacts with SNU13 (BioGRID) [PMID 35271311]; SNUPN (BioGRID) [PMID 33961781, 35271311]; SNW1 (IntAct/BioGRID) [PMID 28502770, 28514442, 33509932, 33961781, 35271311]; SP1 (BIND) [PMID 15550242]; SRP9 (BioGRID) [PMID 35271311]; SRPK1 (BioGRID) [PMID 35271311]; SRPK2 (IntAct/BioGRID) [PMID 32707033, 35271311]; SRPK3 (IntAct/BioGRID) [PMID 32707033]; SRRM1 (IntAct/BioGRID) [PMID 16159877, 33509932, 35271311]; SRRM2 (IntAct/BioGRID) [PMID 16159877, 28502770, 33509932, 35271311]; SRRT (IntAct/BioGRID) [PMID 22365833, 35271311]; SRSF1 (IntAct/BioGRID) [PMID 19116412, 35271311]; SRSF5 (IntAct/BioGRID) [PMID 22365833]; SRSF7 (HPRD) [PMID 15146077]; SRSF9 (BioGRID) [PMID 35271311]; SSB (BioGRID) [PMID 35271311]; SSRP1 (BIND/BioGRID) [PMID 15616580, 35271311]; STAT5A (BIND) [PMID 15735688]; STRAP (BioGRID) [PMID 24981860, 35271311]; SUGP1 (BioGRID) [PMID 35271311]; SUPT4H1 (BioGRID) [PMID 35271311]; SUPT5H (BioGRID) [PMID 35271311]; SUPT6H (BioGRID) [PMID 35271311]; SYF2 (IntAct/BioGRID) [PMID 28502770, 35271311]; SYNCRIP (BioGRID) [PMID 35271311].
SNRPF interacts with TAF15 (BioGRID) [PMID 29884807, 35271311]; TAGLN2 (BioGRID) [PMID 22939629]; TBCA (BioGRID) [PMID 22939629]; TBCB (BioGRID) [PMID 22863883]; TCERG1 (BioGRID) [PMID 35271311]; TERF2 (BioGRID) [PMID 35271311]; TERF2IP (BioGRID) [PMID 35271311]; TFIP11 (IntAct/BioGRID) [PMID 28514442, 33961781, 35271311]; TGS1 (IntAct/BioGRID) [PMID 28514442, 33961781, 35271311]; THOC1 (BioGRID) [PMID 35271311]; THOC7 (BioGRID) [PMID 35271311]; THRAP3 (BioGRID) [PMID 35271311]; TNIP2 (BioGRID) [PMID 27609421]; TOE1 (IntAct/BioGRID) [PMID 28514442, 33961781, 35271311]; TOP1 (BioGRID) [PMID 35271311]; TOX4 (BioGRID) [PMID 35271311]; TP53 (BIND) [PMID 15735750, 15897882, 16009130]; TRA2A (BioGRID) [PMID 35271311]; TRA2B (BioGRID) [PMID 35271311]; TRIM25 (IntAct) [PMID 22810585]; TRIM67 (BioGRID) [PMID 36215168]; TSSC4 (IntAct/BioGRID) [PMID 28514442, 33961781]; TTC33 (BioGRID) [PMID 35271311]; TUT1 (IntAct/BioGRID) [PMID 28514442, 33961781, 35271311]; TXN (BioGRID) [PMID 35271311].
SNRPF interacts with TXNL4A (IntAct/BioGRID) [PMID 28514442, 33961781, 35271311]; U2SURP (BioGRID) [PMID 33961781]; UBE2M (BioGRID) [PMID 28581483]; UBFD1 (BioGRID) [PMID 22863883]; UNC93B1 (IntAct/BioGRID) [PMID 30833792]; UQCRC1 (IntAct/BioGRID) [PMID 17353931]; USP39 (BioGRID) [PMID 35271311]; VCAM1 (IntAct) [PMID 22623428]; VCL (BIND/BioGRID) [PMID 15163412, 22863883]; WBP4 (IntAct/BioGRID) [PMID 28514442, 33961781]; WDR20 (BioGRID) [PMID 35271311]; WDR26 (BioGRID) [PMID 35271311]; WDR5 (BioGRID) [PMID 33022573]; WDR77 (BioGRID/HPRD) [PMID 11756452, 28977470]; WDR82 (BioGRID) [PMID 35271311]; WDR83 (IntAct/BioGRID) [PMID 28514442, 33961781]; XAB2 (IntAct/BioGRID) [PMID 28502770, 28514442, 33961781, 35271311]; YBX1 (HPRD) [PMID 15146077]; YLPM1 (BioGRID) [PMID 35271311]; YTHDC1 (BioGRID) [PMID 35271311]; YWHAZ (BioGRID) [PMID 22863883]; ZBTB2 (BioGRID) [PMID 33301849]; ZC3H11A (BioGRID) [PMID 35271311]; ZC3H14 (BioGRID) [PMID 35271311]; ZC3H18 (IntAct/BioGRID) [PMID 29298432, 35271311].
SNRPF interacts with ZCRB1 (IntAct/BioGRID) [PMID 28514442, 33961781]; ZG16B (IntAct/BioGRID) [PMID 28514442, 33961781]; ZGPAT (BioGRID) [PMID 28878014]; ZMAT5 (IntAct/BioGRID) [PMID 28514442, 33961781]; ZNF207 (BioGRID) [PMID 35271311]; ZNF326 (BioGRID) [PMID 35271311]; ZRANB1 (BioGRID) [PMID 35944360]; ZRSR2 (IntAct/BioGRID/HPRD) [PMID 15146077, 28514442, 33961781, 35271311].
SNRPF is in a complex with ACIN1 (CORUM) [PMID 12226669]; ALYREF (CORUM) [PMID 11991638, 12226669]; AQR (CORUM) [PMID 11991638, 12226669]; BCAS2 (CORUM) [PMID 12226669]; BUD13 (IntAct/CORUM) [PMID 12226669, 14681455, 30765414, 31744343]; BUD31 (CORUM) [PMID 12226669]; CACTIN (CORUM) [PMID 11991638, 12226669]; CD2BP2 (CORUM) [PMID 12226669]; CDC40 (CORUM) [PMID 11991638, 12226669]; CDC5L (CORUM) [PMID 11991638, 12226669]; CDK12 (CORUM) [PMID 12226669]; CFAP20 (CORUM) [PMID 12226669]; CHERP (CORUM) [PMID 12234937]; CIRBP (CORUM) [PMID 12226669]; CLNS1A (CORUM) [PMID 11713266]; CPSF6 (CORUM) [PMID 12226669]; CRNKL1 (CORUM) [PMID 11991638, 12226669]; CTNNBL1 (CORUM) [PMID 12226669]; CWC15 (CORUM) [PMID 11991638, 12226669]; CWC22 (CORUM) [PMID 11991638, 12226669]; CWC27 (CORUM) [PMID 11991638]; DDX17 (CORUM) [PMID 12226669]; DDX20 (CORUM) [PMID 10601333, 11748230, 17178713]; DDX23 (IntAct/CORUM) [PMID 11991638, 12226669, 14681455, 26912367, 30765414, 30975767]; DDX39B (CORUM) [PMID 12226669].
SNRPF is in a complex with DDX3X (CORUM) [PMID 12226669]; DDX41 (CORUM) [PMID 11991638, 12226669]; DDX46 (IntAct/CORUM) [PMID 12226669, 12234937, 14681455, 30765414, 31744343]; DDX5 (CORUM) [PMID 11991638, 12226669]; DHX15 (CORUM) [PMID 12226669, 12234937, 15146077]; DHX16 (CORUM) [PMID 12226669]; DHX35 (CORUM) [PMID 11991638]; DHX38 (CORUM) [PMID 11991638, 12226669]; DHX8 (CORUM) [PMID 11991638, 12226669]; DHX9 (CORUM) [PMID 12226669]; DNAJC8 (CORUM) [PMID 12226669, 12234937]; EFTUD2 (IntAct/CORUM) [PMID 11991638, 12226669, 14681455, 26912367, 30765414, 30975767]; EIF4A3 (CORUM) [PMID 11991638, 12226669]; ESS2 (CORUM) [PMID 11991638, 12226669]; FRG1 (CORUM) [PMID 11991638]; GEMIN2 (CORUM) [PMID 10601333, 11748230, 17178713]; GEMIN4 (CORUM) [PMID 11748230, 17178713]; GEMIN5 (CORUM) [PMID 11748230, 17178713]; GEMIN6 (CORUM) [PMID 11748230, 17178713]; GEMIN7 (CORUM) [PMID 11748230, 17178713]; GEMIN8 (CORUM) [PMID 17178713]; GPATCH1 (CORUM) [PMID 11991638]; HMG20B (CORUM) [PMID 12234937]; HNRNPA1 (CORUM) [PMID 11991638]; HNRNPA2B1 (CORUM) [PMID 11991638].
SNRPF is in a complex with HNRNPA3 (CORUM) [PMID 11991638]; HNRNPC (CORUM) [PMID 11991638]; HNRNPF (CORUM) [PMID 11991638]; HNRNPH1 (CORUM) [PMID 11991638]; HNRNPK (CORUM) [PMID 11991638]; HNRNPM (CORUM) [PMID 11991638]; HNRNPR (CORUM) [PMID 11991638]; HNRNPU (CORUM) [PMID 11991638]; HSPD1 (CORUM) [PMID 12234937]; HTATSF1 (IntAct/CORUM) [PMID 12226669, 14681455, 30765414, 31744343]; IGF2BP3 (CORUM) [PMID 12226669]; IK (CORUM) [PMID 12226669]; ISY1 (CORUM) [PMID 11991638, 12226669]; LSM10 (IntAct/CORUM) [PMID 12975319, 14681455, 15526162, 31819999, 32029631]; LSM11 (IntAct/CORUM) [PMID 12975319, 14681455, 15526162, 31819999, 32029631]; LSM2 (IntAct/CORUM) [PMID 11991638, 12226669, 14681455, 26912367, 30765414, 30975767]; LSM3 (IntAct/CORUM) [PMID 11991638, 12226669, 14681455, 26912367, 30765414, 30975767]; LSM4 (IntAct/CORUM) [PMID 12226669, 14681455, 26912367, 30765414, 30975767]; LSM5 (IntAct) [PMID 14681455, 26912367, 30765414, 30975767]; LSM6 (IntAct/CORUM) [PMID 12226669, 14681455, 26912367, 30765414, 30975767]; LSM7 (IntAct/CORUM) [PMID 12226669, 14681455, 26912367, 30765414, 30975767]; LSM8 (IntAct) [PMID 14681455, 26912367, 30765414, 30975767]; LUC7L3 (CORUM) [PMID 12226669]; MAGOH (CORUM) [PMID 11991638, 12226669]; MFAP1 (CORUM) [PMID 12226669].
SNRPF is in a complex with MOV10 (CORUM) [PMID 12226669]; MTREX (CORUM) [PMID 11991638, 12226669]; NCBP1 (CORUM) [PMID 12226669]; NCBP2 (CORUM) [PMID 12226669]; NUDT21 (CORUM) [PMID 12226669]; PABPC1 (CORUM) [PMID 11991638, 12226669]; PAXBP1 (CORUM) [PMID 12226669]; PDCD7 (CORUM) [PMID 15146077]; PHF5A (IntAct/CORUM) [PMID 12234937, 14681455, 30765414, 31744343]; PLRG1 (CORUM) [PMID 11991638, 12226669]; PNN (CORUM) [PMID 11991638]; PPIE (CORUM) [PMID 11991638, 12226669]; PPIH (CORUM) [PMID 12226669]; PPIL1 (CORUM) [PMID 11991638, 12226669]; PPIL2 (CORUM) [PMID 12226669]; PPIL3 (CORUM) [PMID 11991638, 12226669]; PPM1G (CORUM) [PMID 12226669]; PPWD1 (CORUM) [PMID 11991638, 12226669]; PRKRIP1 (CORUM) [PMID 15146077]; PRP4K (CORUM) [PMID 11991638, 12226669]; PRPF18 (CORUM) [PMID 12226669]; PRPF19 (CORUM) [PMID 11991638, 12226669]; PRPF3 (CORUM) [PMID 12226669]; PRPF31 (IntAct/CORUM) [PMID 12226669, 14681455, 26912367, 30765414, 30975767]; PRPF4 (IntAct/CORUM) [PMID 12226669, 14681455, 26912367, 30765414, 30975767].
SNRPF is in a complex with PRPF40A (CORUM) [PMID 12226669]; PRPF6 (IntAct/CORUM) [PMID 11991638, 12226669, 14681455, 26912367, 30765414, 30975767]; PRPF8 (IntAct/CORUM) [PMID 11991638, 12226669, 14681455, 15146077, 26912367, 30765414 and 1 more]; PUF60 (CORUM) [PMID 12226669, 12234937]; RALY (CORUM) [PMID 11991638]; RBM15 (CORUM) [PMID 12226669]; RBM17 (CORUM) [PMID 12226669, 12234937]; RBM22 (CORUM) [PMID 11991638, 12226669]; RBM25 (CORUM) [PMID 12226669]; RBM39 (CORUM) [PMID 12226669]; RBM42 (IntAct) [PMID 14681455, 26912367, 30765414, 30975767]; RBM8A (CORUM) [PMID 11991638, 12226669]; RBMX (CORUM) [PMID 11991638]; RBMX2 (IntAct) [PMID 14681455, 30765414, 31744343]; RNPC3 (CORUM) [PMID 15146077]; RNPS1 (CORUM) [PMID 12226669]; SART1 (IntAct/CORUM) [PMID 11991638, 12226669, 14681455, 26912367, 30765414, 30975767]; SF1 (CORUM) [PMID 12226669]; SF3A1 (IntAct/CORUM) [PMID 11991638, 12226669, 12234937, 14681455, 30765414, 31744343]; SF3A2 (IntAct/CORUM) [PMID 11991638, 12226669, 12234937, 14681455, 30765414, 31744343]; SF3A3 (IntAct/CORUM) [PMID 11991638, 12226669, 12234937, 14681455, 30765414, 31744343]; SF3B1 (IntAct/CORUM) [PMID 11991638, 12226669, 12234937, 14681455, 15146077, 30765414 and 1 more]; SF3B2 (IntAct/CORUM) [PMID 11991638, 12226669, 12234937, 14681455, 15146077, 30765414 and 1 more]; SF3B3 (IntAct/CORUM) [PMID 11991638, 12226669, 12234937, 14681455, 15146077, 30765414 and 1 more]; SF3B4 (IntAct/CORUM) [PMID 12226669, 12234937, 14681455, 15146077, 30765414, 31744343].
SNRPF is in a complex with SF3B5 (IntAct/CORUM) [PMID 12234937, 14681455, 15146077, 30765414, 31744343]; SF3B6 (IntAct/CORUM) [PMID 12226669, 12234937, 14681455, 15146077, 30765414, 31744343]; SLU7 (CORUM) [PMID 11991638, 12226669]; SMN1 (CORUM) [PMID 10601333, 17178713]; SMN2 (CORUM) [PMID 10601333, 17178713]; SMNDC1 (CORUM) [PMID 12226669, 12234937]; SMU1 (CORUM) [PMID 12226669]; SNIP1 (IntAct) [PMID 14681455, 30765414, 31744343]; SNRNP200 (IntAct/CORUM) [PMID 11991638, 12226669, 14681455, 26912367, 30765414, 30975767]; SNRNP25 (CORUM) [PMID 15146077]; SNRNP27 (IntAct/CORUM) [PMID 12226669, 14681455, 26912367, 30765414, 30975767]; SNRNP35 (CORUM) [PMID 15146077]; SNRNP40 (IntAct/CORUM) [PMID 11991638, 12226669, 14681455, 26912367, 30765414, 30975767]; SNRNP48 (CORUM) [PMID 15146077]; SNRNP70 (IntAct/CORUM) [PMID 12226669, 14681455, 21113136, 30765414, 33677607]; SNRPA (IntAct/CORUM) [PMID 11748230, 12226669, 14681455, 21113136, 26912367, 30765414 and 2 more]; SNRPA1 (IntAct/CORUM) [PMID 11991638, 12226669, 12234937, 14681455, 30765414, 31744343]; SNRPB (IntAct/CORUM) [PMID 10601333, 11713266, 11748230, 11991638, 12226669, 12234937 and 14 more]; SNRPB2 (IntAct/CORUM) [PMID 11991638, 12226669, 12234937, 14681455, 30765414, 31744343]; SNRPC (IntAct/CORUM) [PMID 12226669, 14681455, 21113136, 30765414, 33677607]; SNRPD1 (IntAct/CORUM) [PMID 10601333, 11713266, 11748230, 11991638, 12226669, 12234937 and 10 more]; SNRPD2 (IntAct/CORUM) [PMID 10601333, 11713266, 11748230, 11991638, 12226669, 12234937 and 10 more]; SNRPD3 (IntAct/CORUM) [PMID 10601333, 11713266, 11748230, 11991638, 12226669, 12234937 and 14 more]; SNRPE (IntAct/CORUM) [PMID 9020971, 10601333, 11713266, 11748230, 11991638, 12226669 and 15 more]; SNRPG (IntAct/CORUM) [PMID 9020971, 10601333, 11713266, 11748230, 11991638, 12226669 and 15 more].
SNRPF is in a complex with SNRPN (CORUM) [PMID 11748230]; SNU13 (IntAct/CORUM) [PMID 12226669, 14681455, 26912367, 30765414, 30975767]; SNW1 (CORUM) [PMID 11991638, 12226669]; SPEN (CORUM) [PMID 12226669]; SRRM1 (CORUM) [PMID 11991638, 12226669]; SRRM2 (CORUM) [PMID 11991638, 12226669]; SRRT (CORUM) [PMID 12226669]; SRSF1 (CORUM) [PMID 11991638, 12226669, 12234937]; SRSF11 (CORUM) [PMID 12226669]; SRSF2 (CORUM) [PMID 12226669]; SRSF3 (CORUM) [PMID 12226669]; SRSF4 (CORUM) [PMID 12226669]; SRSF5 (CORUM) [PMID 12226669]; SRSF6 (CORUM) [PMID 12226669]; SRSF7 (CORUM) [PMID 12226669, 15146077]; SRSF9 (CORUM) [PMID 12226669]; STRAP (CORUM) [PMID 17178713]; SYF2 (CORUM) [PMID 11991638, 12226669]; SYNCRIP (CORUM) [PMID 11991638]; TCERG1 (CORUM) [PMID 12226669]; TFIP11 (CORUM) [PMID 11991638, 12226669]; THOC1 (CORUM) [PMID 12226669]; THOC2 (CORUM) [PMID 12226669]; THOC3 (CORUM) [PMID 12226669]; THOC5 (CORUM) [PMID 12226669].
SNRPF is in a complex with THOC6 (CORUM) [PMID 12226669]; THOC7 (CORUM) [PMID 12226669]; TOE1 (CORUM) [PMID 15146077]; TRA2B (CORUM) [PMID 12226669]; TRAP1 (CORUM) [PMID 12234937]; TRIR (CORUM) [PMID 12226669]; TXNL4A (IntAct/CORUM) [PMID 12226669, 14681455, 26912367, 30765414, 30975767]; U2AF1 (CORUM) [PMID 11991638, 12226669, 12234937]; U2AF2 (CORUM) [PMID 12226669, 12234937]; U2SURP (CORUM) [PMID 12226669, 12234937]; USP39 (IntAct/CORUM) [PMID 12226669, 14681455, 26912367, 30765414, 30975767]; VIRMA (CORUM) [PMID 12226669]; WBP11 (CORUM) [PMID 12226669]; WDR83 (CORUM) [PMID 11991638]; WTAP (CORUM) [PMID 12226669]; XAB2 (CORUM) [PMID 11991638, 12226669]; YBX1 (CORUM) [PMID 15146077]; ZCCHC8 (CORUM) [PMID 11991638]; ZCRB1 (CORUM) [PMID 15146077]; ZMAT5 (CORUM) [PMID 15146077]; ZNF207 (CORUM) [PMID 12226669]; ZRSR2 (CORUM) [PMID 15146077].